# Enterocyte, Undefined

Organism: Homo sapiens
Source: CellMarker 2.0
Tissue: Undefined
Condition: normal

Marker genes (3):
- FABP1 (fatty acid binding protein 1): experiment (PMID 32846127)
- LGR5 (leucine rich repeat containing G protein-coupled receptor 5): experiment (PMID 32846127)
- TMIGD1 (transmembrane and immunoglobulin domain containing 1): experiment (PMID 33384352)

Cell Ontology: CL:0000584
Papers: Unsupervised Inference of Developmental Directions for Single Cells Using VECTOR. Cell reports 2020 (PMID 32846127) | QRICH1 dictates the outcome of ER stress through transcriptional control of proteostasis. Science (New York, N.Y.) 2021 (PMID 33384352)
